Gene set: IGROV1
Species: Homo sapiens
Database: Harmonizome dataset CCLE Cell Line Gene Expression Profiles
Set type: cell line
Association: gene-cell line associations by differential expression of gene across cell lines
Measurement: gene expression by microarray

High expression (246):
POU5F1P3, H1-1, B3GALT1, POU5F1P4, VARS2, GPRC5B, CD2AP, S100G, CYP8B1, HEXIM2, DGCR11, KRT24, OIT3, CSH1, KCNC4, SLC22A2, PPEF2, TOGARAM2, BARX1, DCAF12L1, CLTRN, TRAV34, FOLR1, AP2A2, PARG,
FBXO8, DUSP3, LOC100506071, SCN7A, MSH4, SLC12A3, CDKL5, MPI, RRP9, SLC60A2, OR6A2, LIN28A, LEFTY1, TRPC6, PHYHD1, ERVMER34-1, IMPG1, PAX8, THRAP3, MCU, ZBTB24, PRDM6, TAF13, CATSPERD, TMEM252,
SCAMP2, CEP78, SHISA3, PRRX2, TTC23, PRODH, NOS1, PTH1R, HAPLN3, COBLL1, TLN2, PTPRJ, DLX6, RRAS2, KRT25, SOX3, ABHD12B, LGI2, NYX, DFFA, LAMC1, ELOVL1, ULBP3, EIF4E2, SLC16A10,
CA5BP1, ASIC5, FGF18, CYP2C9, SZRD1, MTA2, CYP4A11, KLHL11, RNASET2, SPTBN2, WNT7A, KNOP1, PRMT9, PARD6B, SLC8A1, PHEX, SKP2, RASGEF1A, ZBTB10, LRPAP1, CD320, PVR, C6, SEMA3D, HNRNPL,
GUCA1C, CTNS, RESF1, SPTLC2, LRRFIP1, NPBWR2, CYP2C18, ADAMTS9, ALKBH2, CA2, RXFP1, CDH5, KIRREL1, LGALS13, GPR17, MFHAS1, PICSAR, POU3F3, VAV3, SOX17, ERBB4, KAAG1, CFAP47, SLC26A2, MUCL3,
WDR91, SCIN, SUCLA2, TOMM22, ZNF470, POTEKP, ADORA1, NUP50, FOSL2, AOC2, RBKS, BMP2, TNNC1, GGT7, LOC284865, LARP7, LPAR3, TUBB4B, CBLL2, ANKRD30BL, LOC90784, PLOD1, LINC00472, MAPK8IP1, CTTNBP2,
ITPA, SALL1, SPP1, MPC2, PGM5, DPP4, LHX1, CLDN16, CLUL1, IGF2BP3, TSPAN14, ASRGL1, TXNDC12, POFUT4, FOXJ1, ENO1, TAF5L, HOXB6, PHB1, GNAI1, PLCL1, SLC34A2, ZDHHC7, KCTD1, COL18A1,
DCPH1, MEFV, USP46, AQP1, HMOX2, DLX5, DAPK3, TBX20, CARMIL1, VWF, TMEM178A, ZNF326, SOD3, MPZL1, SOX13, CRYGN, ATPAF2, ABCA7, POFUT3, NHS, CCDC60, TMEM234, ATP5IF1, RAB17, TOB2,
DAPK1, GYS1, CCDC124, ACE2, EDF1, NID2, PHOSPHO1, TRBV10-2, KCNJ2, SPDYA, SPON1, HOXB4, ADAT3, GPRC5C, HOXD4, LINC02961, CCR10, SCGB1D2, MUM1, ELOVL3, CCDC198, CORO6, CLEC2L, BCL2L1, SCGB2A1,
SQLE, GH1, GLDC, BIN1, ZC3H10, MTFP1, EQTN, ERVW-1, CORIN, OR2J3, SAMD8, FRG2C, SPTBN5, KLB, ING2, PHPT1, LINC00615, CCDC134, SPRY1, OR5AK4P, PNOC

Low expression (119):
- PDZD11 (PDZ domain containing 11)
- CMTR2 (cap methyltransferase 2)
- R3HDM2 (R3H domain containing 2)
- DCAF10 (DDB1 and CUL4 associated factor 10)
- ARV1 (ARV1 fatty acid homeostasis modulator)
- GGPS1 (geranylgeranyl diphosphate synthase 1)
- TCFL5 (transcription factor like 5)
- LTN1 (listerin E3 ubiquitin protein ligase 1)
- RAB3GAP2 (RAB3 GTPase activating non-catalytic protein subunit 2)
- DORIP1 (dopamine receptor interacting protein 1)
- LOC284632
- LINC00612 (long independently transcribed non-coding RNA 612)
- LOC441179 (uncharacterized LOC441179)
- BASP1-AS1 (BASP1 antisense RNA 1)
- CIRSR (corepressor of RBPJ and splicing regulator)
- EBP (EBP cholestenol delta-isomerase)
- SCAF4 (SR-related CTD associated factor 4)
- ANKRA2 (ankyrin repeat family A member 2)
- RASA1 (RAS p21 protein activator 1)
- CHGB (chromogranin B)
- ZNF23 (zinc finger protein 23)
- GATAD2B (GATA zinc finger domain containing 2B)
- CST9L (cystatin 9 like)
- TAB3 (TGF-beta activated kinase 1 (MAP3K7) binding protein 3)
- PDCD10 (programmed cell death 10)
- SKIC3 (SKI3 subunit of superkiller complex)
- NGFR (nerve growth factor receptor)
- SLU7 (spliceosome associated SLU7)
- EBF4 (EBF transcription factor 4)
- CALML5 (calmodulin like 5)
- CCDC15 (coiled-coil domain containing 15)
- ACYP2 (acylphosphatase 2)
- HSPBAP1 (HSPB1 associated protein 1)
- AIFM2 (AIF family member 2, ferroptosis suppressor)
- TRIM68 (tripartite motif containing 68)
- TBX22 (T-box transcription factor 22)
- MSH6 (mutS homolog 6)
- DENR (density regulated re-initiation and release factor)
- UBE2L6 (ubiquitin conjugating enzyme E2 L6)
- TRAPPC10 (trafficking protein particle complex subunit 10)
- MADD (MAP kinase activating death domain)
- ZNF827 (zinc finger protein 827)
- CCDC169 (coiled-coil domain containing 169)
- SMAP1 (small ArfGAP 1)
- INS (insulin)
- FANCF (FA complementation group F)
- TIPARP (TCDD inducible poly(ADP-ribose) polymerase)
- HAS2 (hyaluronan synthase 2)
- ZNF251 (zinc finger protein 251)
- AMELY (amelogenin Y-linked)
- SMCR5 (Smith-Magenis syndrome chromosome region, candidate 5)
- SEC31A (SEC31 homolog A, COPII component)
- DIP2B (DIP2 acetate--CoA ligase B (putative))
- TRIM44 (TRIM family member 44)
- ANKRD26 (ankyrin repeat domain 26)
- CASS4 (Cas scaffold protein family member 4)
- H2BW2 (H2B.W histone 2)
- MCCC1 (methylcrotonyl-CoA carboxylase subunit 1)
- CXCL11 (C-X-C motif chemokine ligand 11)
- DPP7 (dipeptidyl peptidase 7)
- TRDV3 (T cell receptor delta variable 3)
- IGF1R (insulin like growth factor 1 receptor)
- TANK (TRAF family member associated NFKB activator)
- JAK1 (Janus kinase 1)
- IGLL3P (immunoglobulin lambda like polypeptide 3, pseudogene)
- ZNF556 (zinc finger protein 556)
- SLC30A5 (solute carrier family 30 member 5)
- CEP164 (centrosomal protein 164)
- XRN1 (5'-3' exoribonuclease 1)
- SANBR (SANT and BTB domain regulator of CSR)
- IFI27L1 (interferon alpha inducible protein 27 like 1)
- C5orf34 (chromosome 5 open reading frame 34)
- ZC3H6 (zinc finger CCCH-type containing 6)
- CDCA7L (cell division cycle associated 7 like)
- C2orf68 (chromosome 2 open reading frame 68)
- NOXRED1 (NADP dependent oxidoreductase domain containing 1)
- GLMP (glycosylated lysosomal membrane protein)
- TMEM243 (transmembrane protein 243)
- PPP1R36 (protein phosphatase 1 regulatory subunit 36)
- TAAR1 (trace amine associated receptor 1)
- KRT3 (keratin 3)
- HDHD2 (haloacid dehalogenase like hydrolase domain containing 2)
- SPA17 (sperm autoantigenic protein 17)
- RB1CC1 (RB1 inducible coiled-coil 1)
- GCSAML (germinal center associated signaling and motility like)
- PLP2 (proteolipid protein 2)
- IL17D (interleukin 17D)
- PCDH15 (protocadherin related 15)
- MARCHF9 (membrane associated ring-CH-type finger 9)
- PTGR3 (prostaglandin reductase 3)
- LOC643923
- ABHD18 (abhydrolase domain containing 18)
- GOLGA3 (golgin A3)
- TMEM80 (transmembrane protein 80)
- ERCC4 (ERCC excision repair 4, endonuclease catalytic subunit)
- SMARCA2 (SWI/SNF related BAF chromatin remodeling complex subunit ATPase 2)
- SAP30L (SAP30 like)
- UBE2N (ubiquitin conjugating enzyme E2 N)
- LOC100506354
- KHDC1L (KH domain containing 1 like)
- EPC1 (enhancer of polycomb 1)
- GATAD1 (GATA zinc finger domain containing 1)
- CHRNB4 (cholinergic receptor nicotinic beta 4 subunit)
- LOC100507330
- ZHX1 (zinc fingers and homeoboxes 1)
- ZNF814 (zinc finger protein 814)
- DICER1 (dicer 1, ribonuclease III)
- SRD5A1 (steroid 5 alpha-reductase 1)
- ESRRG (estrogen related receptor gamma)
- GPR61 (G protein-coupled receptor 61)
- MYH3 (myosin heavy chain 3)
- ATP6V0A2 (ATPase H+ transporting V0 subunit a2)
- KCTD18 (potassium channel tetramerization domain containing 18)
- LOC100287896
- FLT3LG (fms related receptor tyrosine kinase 3 ligand)
- CFHR2 (complement factor H related 2)
- XTBD1 (XRN2 binding domain containing 1)
- TNRC18 (trinucleotide repeat containing 18)
- MAN2A1 (mannosidase alpha class 2A member 1)
